Organism: Homo sapiens
Source: Gene Ontology annotations
Aspect: molecular function
Evidence codes: IBA biological aspect of ancestor; IDA direct assay; IEA electronic annotation; IMP mutant phenotype; IPI physical interaction; ISS sequence or structural similarity; TAS traceable author statement

Genes annotated directly (16):
- ARRB1 (arrestin beta 1): enables, IPI with IGF1R PMID:15878855
- CREG1 (cellular repressor of E1A stimulated genes 1): enables, IPI with IGF2R (has input IGF2R) PMID:33966596
- CRK (CRK proto-oncogene, adaptor protein): enables, IEA
- IGF1: enables, IMP (occurs in skeletal muscle satellite cell) PMID:1847964; IDA PMID:19578119; IMP (occurs in mammary gland) PMID:2967174; IPI with IGF1R PMID:8452530; 2 more
- IGF2: enables, TAS PMID:1845984; IMP (occurs in mammary gland) PMID:2967174; IBA; IEA
- INS (insulin): enables, IPI with IGF1R PMID:8452530
- INSL4 (insulin like 4): enables, TAS PMID:8666396
- INSR (insulin receptor): enables, IDA PMID:8452530
- IRS1 (insulin receptor substrate 1): enables, IPI with IGF1R PMID:7541045
- PIK3R1 (phosphoinositide-3-kinase regulatory subunit 1): enables, IPI with IGF1R PMID:7541045
- REN (renin): enables, IEA
- SHC1 (SHC adaptor protein 1): enables, IPI with IGF1R PMID:7541045
- SOCS1 (suppressor of cytokine signaling 1): enables, IPI with IGF1R PMID:9727029
- SOCS2 (suppressor of cytokine signaling 2): enables, IPI with IGF1R PMID:9727029
- YWHAG (tyrosine 3-monooxygenase/tryptophan 5-monooxygenase activation protein gamma): enables, IPI with IGF1R PMID:12482592
- YWHAH (tyrosine 3-monooxygenase/tryptophan 5-monooxygenase activation protein eta): enables, ISS

GO term: insulin-like growth factor receptor binding
Binding to an insulin-like growth factor receptor.
Identifier: GO:0005159
Synonyms: IGF receptor binding
Parent terms: is a signaling receptor binding
